ZNF800 (zinc finger protein 800)
Homo sapiens, ChEA3 tissue library, adipose

Content: genes co-expressed with the factor in samples of this tissue

Co-expressed genes (300):
MED13, TRIP12, RIF1, ARHGAP5, CLOCK, BRWD1, ATAD2B, KDM5A, ZNF451, TOGARAM1, PHF20L1, USP45, ARFGEF1, DMXL1, RAPGEF6, ERCC6L2, ZNF644, CSPP1, BRAF, CEP350, BDP1, UBR5, AFF4, SETX, ZNF207,
RANBP2, UBE3A, BIRC6, USP9X, USP34, MKLN1, ZNF292, VCPIP1, ICE1, SRFBP1, NPAT, CHD9, CDK13, DDX6, XRN1, JMJD1C, TMEM33, TRPM7, CLASP2, ATRX, DDHD1, SBNO1, VPS13C, VPS13A, HIPK3,
ZNF484, ZBED6, YAF2, NF1, AVL9, BRWD3, CHD1, PDS5A, ZNF148, BTBD7, N4BP2, KIAA0825, RLIM, PPP6R3, LIN54, ZC3H12C, ELF2, SMG1, TRAF6, HECTD1, NAA25, HOOK3, SPG11, XPO4, DIS3,
MACF1, NUFIP2, TRDMT1, ZNF407, NBEAL1, BLTP1, ZBTB10, PUS7L, RALGAPA1, UBR1, LARP1B, CPLANE1, RELCH, DIP2B, SOCS4, APLF, MGA, ANKRD17, UBR3, DYRK1A, CAMSAP2, ATG2B, OTULIN, ZDBF2, AQR,
ZNF141, KDM4C, MAP3K2, APC, LRP6, NIPBL, INO80D, SCLT1, TUT4, FRYL, PWWP2A, CYP20A1, EXOC8, SPAG9, RSBN1, CCDC169, WDFY3, ZEB2, PRDM5, ZNF708, FNDC3B, ELK4, TEX10, ZNF587B, RLF,
SCAF11, ADNP2, AC092881.1, RELL1, PCNX1, ALMS1, GAPVD1, AP002962.1, ATM, PTAR1, RBMS3, KIF1B, RO60, MAGI3, USP38, LATS1, AGO3, SHPRH, CCDC7, TIGD1, HELZ, FNDC3A, WASHC4, ZZZ3, ASH1L,
ZBTB24, KIAA0586, LPP, ZNF81, FEM1C, MDN1, ZNF236, RAB3GAP2, TRAPPC3L, CCNT1, TBL1XR1, USF3, SMG1P3, PURA, SWT1, APPL1, AKAP9, ZNF480, RC3H2, TRIP11, FCRL5, NUP153, SLC30A4, TAS2R30, ZNF782,
FNIP1, LHFPL5, TPP2, VPS13D, PIK3C2A, REST, SON, DPH6, AKAP11, BLTP3B, RBM15, LYST, TOR1AIP2, PHACTR2, DENND4C, CPEB4, PPIP5K2, PHF3, RB1CC1, PRDX3P4, MBD5, DICER1, ZNF264, RP11-749H20.3, PLEKHA5,
KAT6A, ZNF654, PPP2R3A, PIAS1, QSER1, AEBP2, KMT2C, BRD10, PURB, SPICE1, FRS2, FBXL4, RC3H1, SKIL, TMEM106B, MIB1, DDX18P1, CRYBG3, ITCH, PSMD10P1, STRN3, UTP20, ZNF780A, ADAM32, TTC21B,
ZBTB34, DHX36, TEX35, PTBP3, AHCTF1, NAA15, RP11-453N18.1, CHD6, TASOR, PIBF1, ZBTB41, TRMT5, TAF2, ZNF91, CFL1P1, TUT7, HERC1, PDE12, RP11-288K12.1, MON2, EXOSC6, SP4, KIDINS220, TAS2R64P, ZBTB11,
CFAP69, ATF7IP, POU2F1, LTN1, SPATA1, PHC3, BMPR2, MLH3, ZBTB37, FMO5, PALS1, MTPAP, PAPOLG, GCSAML, CTDSPL2, TECRL, PIKFYVE, ZBTB21, ZNF808, MEGF11, DENND1B, ATAD5, PDS5B, OTUD4, MED13L,
XIAP, PCM1, DGKH, RUFY2, RP11-216N14.7, VIRMA, ANKRD26, ADAM17, KANSL1L, JMY, ROCK2, TMEM14EP, RBM12, TMEM161B, DST, RALGAPA1P1, DYNC2H1, SMAD4, PGBD2, SLK, NCOA2, SCAF8, ZFYVE16, RP11-454F8.2, CDK12
